Organism: Homo sapiens
Source: ChEA3 tissue library, pancreas
Content: genes co-expressed with the factor in samples of this tissue

Co-expressed genes (300):
NCKAP1L, ARHGAP15, IL16, PTPRC, MYO1G, SLAMF6, NLRC3, RCSD1, AKNA, MEFV, TRAF3IP3, DOCK8, PSTPIP1, MYO1F, ARHGAP9, RASGRP4, FAM78A, ARHGAP25, DOCK2, SP140, JAML, WAS, GVINP1, BCL11B, ARL11,
IKZF1, AC009950.1, PTPRCAP, CD2, SLA, PTPN6, SNX20, NCF1, TAGAP, LST1, TRAC, CD52, WDFY4, SASH3, ZNF831, CD48, LSP1, PRAM1, STK17B, CD3E, PIK3R5, MOB3A, RIPOR2, GIMAP7, P2RY8,
CD37, FGR, UBASH3A, TRBC1, LCP2, IL2RB, GIMAP2, APBB1IP, HCLS1, NCF1B, NHSL2, STK10, GAPT, PTPN22, ITK, CTB-133G6.1, CYTIP, GIMAP5, GIMAP4, FCRL6, LY9, CD247, EVI2B, IRF4, DNASE1L3,
KLRK1, PYHIN1, TBX21, SKAP1, LY86, ABI3, LAX1, SH2D3C, CFP, FCN1, MATK, GIMAP1, CX3CR1, GNLY, HLA-DPB1, CCDC66, RASSF2, CLEC7A, TRAT1, INPP5D, FLACC1, CARD8, NKG7, GZMB, MNDA,
FGD3, TASL, ANKRD44, GPR65, TIPE2, CYTH4, CD53, PIK3CG, LILRA4, CD180, PTPN7, LCP1, FYB1, IRAG2, ARHGAP30, SHE, GZMH, TIFAB, PRF1, TCL1A, ICAM3, AIF1, GIMAP6, IRF8, TYROBP,
DISC1, CD28, NCF4, ARHGEF6, MAP4K1, PLEK, AL078584.1, CD79B, TNFSF8, SCML4, LCK, SH2D1A, CR1, CLEC10A, STAP1, GMFG, APOL3, STK4, TMEM71, FCGR3A, PRKCH, TRGC2, CORO1A, C1orf162, ZFP91-CNTF,
HVCN1, H4C13, EPB41, GPSM3, FGFBP2, GZMA, ZEB2, THEMIS, SLAMF1, TFEC, CLEC17A, HBA1, GPR174, GBP5, PIK3CD, NCR1, CD160, FPR1, PPP1R16B, NFATC3, CNTRL, DTHD1, HBA2, FLI1, SIGLEC9,
ERG, KLRB1, EVI2A, IPCEF1, TPO, SYK, BTLA, SPI1, CEACAM3, GIMAP8, C11orf21, NCF2, C1orf115, CASP1, MEOX2, LRRC25, AC005086.3, FNBP1, TESPA1, FCRL3, C19orf38, CRTAM, PRKCB, BANK1, H2AC20,
GYPB, PAX5, CST7, ITGAL, SSH2, GAB3, LYL1, AFF3, BCL2, POU2F2, CCL14, DEF6, RP11-44F14.1, TAOK3, MBNL3, MEF2C, CXCR2, RP11-1094M14.8, GIT2, H1-3, AC013264.1, PARVG, CALHM6, CTB-159G17.4, KLF2,
RHOH, VAV1, SCIMP, ARHGDIB, PREX2, TRAK2, FGD2, ZNF75A, CCDC69, ZCCHC7, IGSF6, ZNF366, BTK, HCK, SNX29P2, APOBEC3G, IL7R, H2AC8, S100A8, H3C11, TXK, LILRB2, THEMIS2, ZRSR2, CD244,
BANP, SCLT1, CLEC2D, PHOSPHO1, TRGV4, GYPC, RNF168, CD5L, FASLG, BIN2, MSX2P1, FCGR3B, NCR3, GYPA, H2AC16, CEACAM21, KLHL6, S100A9, CELF2, NFATC2, SAMSN1, CYBB, DOK2, CXCR1, GNGT2,
ZEB1, ANO2, NIN, PHF11, DOK3, MPEG1, P2RY10, ARRB2, FBXW7, FAM107A, RASAL3, TRGC1, JAK3, RP11-686D22.10, IFNG, NR5A1, YY1AP1, APOBEC3D, ROCK1, TRGV7, ADGRE1, RUBCNL, SPECC1, ARAP2, WIPF1

Transcription factor: IKZF3 (IKAROS family zinc finger 3)
